Gene set: SJNB-17
Species: Homo sapiens
Database: Enrichr library DepMap WG CRISPR Screens Sanger CellLines 2019
Set type: genes whose CRISPR knockout reduces the fitness of a cancer cell line
Resource: https://depmap.org/

Genes (374):
ABRAXAS1, AFF4, AGAP6, AHCY, ALG10B, ALG13, AMD1, AMY1B, ANLN, AP1S2, ARFRP1, ARID2, ARPC1A, ASH2L, ATF4, ATL2, ATP5MF, ATP5PB, AVPR1A, BAK1, BARD1, BCL2, BLM, BMPR1A, BRPF1,
BTAF1, BTF3, BTF3L4, BUD13, C12orf75, C4orf46, C6orf89, CA5A, CALCB, CASTOR3P, CCDC174, CCNL1, CCNYL1, CD3D, CD52, CDIN1, CDK4, CDK5R2, CDK6, CENPO, CENPT, CENPU, CEP55, CHCHD3, CIT,
CKS2, CNOT1, CNTNAP3B, COX20, COX6A1, COXFA4, CPSF4, CTAG1B, CTBP2, CXCL11, DCLRE1B, DCUN1D1, DDX11, DDX42, DDX55, DEFA4, DEFB106B, DHPS, DNAAF10, DNAJC9, DPAGT1, DPY30, DROSHA, E4F1, EAPP,
EBPL, EEFSEC, EIF3H, EIF3K, EIF4B, EIF4G1, EIF4G2, ELOF1, ELP5, ELP6, EMC4, ENAH, ERC1, ERCC6L, EXOC2, EXOC4, EXOC5, EXOSC10, F8A3, FAAP24, FAM168A, FAM185A, FAM50A, FCGR1A, FDPS,
FECH, FN3K, FNTB, FRG2B, FTSJ3, FURIN, FXN, GABPB1, GAR1, GATA3, GFPT1, GLRX5, GNA13, GOLT1B, GPHRB, GPX4, GTF2H2, GTF2H3, GTF2IRD2B, GTF3C5, H2AB1, H2AC4, H2BC21, H3-3B, HAND2,
HAPSTR1, HBS1L, HEATR3, HEXIM1, HIGD2A, HLA-A, HSCB, HSP90B1, HSPD1, HUS1, HUWE1, HYDIN, IDH3A, IDI1, IER3IP1, IGF1R, IL9R, IMPDH2, INTS10, INTS12, INTS14, INTS15, IPO4, KAT6A, KCNJ9,
KDM5B, KEAP1, KIF14, KIF22, KLC2, KMT2D, KRTAP10-8, KRTAP21-2, KRTAP4-8, KRTAP9-6, LACC1, LAGE3, LCE2B, LCE5A, LCMT1, LDB1, LGALS9, LIAS, LIG1, LIMS4, LLPH, LRP8, LRPPRC, LSM10, MAD2L1BP,
MAGOHB, MATR3, MBD3, MBD3L3, MCTS1, MDM4, MED12, MED26, METAP1, MIA2, MIS18A, MIS18BP1, MIX23, MRGBP, MRPL41, MRPL44, MT1B, MT1H, MTRF1, MUC20, MVD, MYRF, NACA, NAE1, NAF1,
NCF1, NDC1, NDE1, NDUFAF1, NDUFB1, NDUFB4, NDUFS7, NELFA, NFE2L3, NFYB, NIPBL, NOL11, NOLC1, NONO, NSMCE3, NUDCD3, NUP35, NUTM2F, NXF1, NXF2, NXT1, OGA, OIP5, OLA1, PAICS,
PAIP1, PARK7, PARL, PARP15, PCGF1, PDAP1, PDCD6IP, PHF12, PIAS4, PIGC, PIP5K1A, PMS1, PNISR, POLR2M, POTED, POTEG, POU5F1, POU5F1B, PPAN-P2RY11, PPAT, PPIE, PPIL1, PPM1D, PPP1CA, PPP2R3C,
PPP4R2, PQBP1, PRAC1, PRB1, PRCC, PRDX3, PRP4K, PRR23D1, PSMD8, PSTK, PTBP1, PTK2, PTMS, RAD51D, RASD2, RBM4, REV3L, RGP1, RGPD2, RHOA, RIC1, RMI1, RNF103-CHMP3, RNF168, RNF8,
RPAIN, RPS6KB1, RWDD4, SART1, SASS6, SATB1, SCLY, SDHAF1, SDHAF3, SDHB, SEPHS2, SFSWAP, SHQ1, SINHCAF, SLC25A5, SLC3A2, SMAD4, SMARCA4, SMARCC1, SMG7, SMS, SNRPC, SNX13, SOD2, SPANXA2,
SPATA31A3, SPRR2G, SRP72, SRPRB, SRSF6, STAG2, STIL, SUMO1, SUZ12, SVBP, TACC3, TAF13, TAF2, TAF8, TBL1XR1, TDP2, TEDC1, THAP11, TIMCC, TIMM22, TIMM29, TMEM258, TMEM273, TNPO1, TOR1AIP2,
TPRKB, TRA2B, TRIM49, TRIM61, TSEN2, TTC14, TTC4, TTF2, TVP23C-CDRT4, UBAP2L, UBE2F, UBE2N, UBE2Q1, UBE2S, UBE3D, UBQLN4, UGT2B28, UQCRQ, UROD, USE1, USP7, UTP23, VCF2, VCX, VCX2,
VPS53, VPS54, VRK1, WBP1, WDR55, WDR74, WSB2, XAGE3, XCL1, XPOT, XRCC2, XRCC3, XRN1, YEATS4, YWHAE, YY1, ZMAT2, ZNF320, ZNF468, ZNF587, ZNF705D, ZNF730, ZNF98, ZNHIT6
